# autosomal dominant intellectual developmental disorder 36

Organism: Xenopus laevis
Source: Alliance of Genome Resources disease annotations
Evidence codes: IEA electronic annotation

An autosomal dominant intellectual developmental disorder that has material basis in an autosomal dominant mutation of the PPP2R1A gene on chromosome 19q13.41.

Associated genes (2):
- ppp2r1a.L (protein phosphatase 2 regulatory subunit A, alpha L homeolog): implicated via orthology, IEA based on PPP2R1A (Hsa)
- ppp2r1a.S (protein phosphatase 2 regulatory subunit A, alpha S homeolog): implicated via orthology, IEA based on PPP2R1A (Hsa)

Identifier: DOID:0070066
Synonyms: autosomal dominant mental retardation 36; autosomal dominant non-syndromic intellectual disability 36; HJS2; Houge-Janssens syndrome 2; MICROCEPHALY-CORPUS CALLOSUM HYPOPLASIA-INTELLECTUAL DISABILITY-FACIAL DYSMORPHISM SYNDROME; MRD36
Parent terms: is a autosomal dominant intellectual developmental disorder; is a Houge-Janssens Syndrome
